# ZNF555 (zinc finger protein 555)

Organism: Homo sapiens
Source: ChEA3 tissue library, cervix
Content: genes co-expressed with the factor in samples of this tissue

Co-expressed genes (300):
PWWP2A, GSDMB, POLK, MED28, ZNF626, ZBTB43, CHORDC1, RP11-762H8.2, HAUS3, EFCAB5, HECW2, LCORL, ETFBKMT, CNOT2, SETD4, NSUN3, UTS2B, CH17-472G23.4, CCDC162P, PHF11, GCKR, ZNF708, ZNF738, USP33, AC156455.2,
CRYZL1, KRAS, SWT1, DNAJB14, SDAD1P1, SLC35A3, FBXW7, TPTE2P2, ZNF121, TMEM167A, ZNF169, TUT7, MT1A, ZBED11, HTR7P1, PIKFYVE, RP11-33B1.1, P2RX7, TRIM34, CTD-2542C24.2, CHD1, DGKE, RABGAP1L, CATIP, ZNF493,
PUS10, CCDC66, JMJD1C, PTPRVP, ZNF407, PBOV1, CCDC82, SKIC8, TMEM68, SERPINA10, PRP4K, USP49, NMNAT1, ATAD2B, DIS3L2, GRM6, RP11-402K9.1, ANKRD26, EML6, TSGA10, INKA2, DMXL2, ARHGAP26, USP15, USP6,
RETN, RP11-631M6.3, ZNF558, USF3, RBM25, LILRB5, ZNF714, GPBP1, CCDC18, CEP83, LYPLAL1, NAPB, RBM6, RP11-83A24.1, FUT9, N4BP2L2, HPSE, TNFRSF13B, TEX14, SEC22B, GZF1, KLF2P4, ZSCAN20, CALN1, CYP4F8,
TM2D1, UBN2, MTERF2, ZNF599, LILRA4, RGPD6, CTC-281F24.3, RSRP1, FGD4, RNPC3, RPL21P28, GK5, AHI1, KRR1P1, HYCC2, CLK1, ZFP14, SMC5, AVIL, CYLD, PDE7A, CFAP92, ZNF791, FRRS1L, RP11-208P4.1,
FNIP1, NR6A1, FRA10AC1, RBM5, MTBP, MALT1, RPS4XP6, KIAA1586, ELMOD3, TTC32, UBBP4, AC092881.1, MAP3K2, NRXN3, RBMXL1, KRIT1, PFN1P2, N4BP2, RP11-597G23.1, SPAG9, NPHP3, MTATP6P2, ZNF37A, ZNF431, RP11-1348G14.1,
DNAJC27, ZNF529, GLRA3, SLITRK5, CEP290, BCL2, MT1M, FSD2, FAM227A, STX17, SAMD8, OR7D2, ZNF780B, MT1G, SCAND2P, TTC21B, ZNF788P, USP3, RGPD8, RPL23AP65, JRKL, ATP6AP1L, MT1B, ZNF701, EGFEM1P,
ZNF433, ZNF24, PSTK, THOC1, FAM106A, AP000281.1, MINDY2, DCP2, XRN1, RPL23AP58, ZNF267, MKLN1, AFG3L1P, CEP43, TMEM50B, TSPAN10, ZNF587, ITSN2, CCDC39, PNISR, ETNK1, SETP10, NBPF25P, ZNF554, ARHGAP12,
RP11-473O4.1, BAZ2B, ARAP2, C7, RLF, GTF2IP20, LDLRAD1, F2RL3, FERRY3, MYRIP, CMB9-22P13.1, HSD17B13, HSD17B2, RSRC2, DOP1A, ZBED5, WDFY3, HRK, RP11-209M4.1, MDS2, ZC3H8, MRE11, GVQW1, ANKRD28, TBC1D12,
CCDC81, ZFYVE16, RAB3IP, TMEM74B, RGS17P1, MRPS36P1, MROH7, DMXL1, GTF2H2, LIAS, LCOR, MORC3, LRIG2, PGGT1B, ZNF382, PTGR2, RASGRP3, ZNF700, RO60, ZNF675, CYB5R4, CRBN, SAMM50P1, SNAPC1, ARID4B,
PTAR1, TIAM2, SGTB, USP45, PPWD1, SENP5, DDX10P1, NAA16, TATDN3, RP11-529H22.1, CYP17A1, CPEB4, MTND2P12, ZNF91, PRR23C, ZNF44, LYST, SBSPON, ZNF774, RPS3AP22, SLC5A3, ZNRF2, CACYBPP2, CTC-338M12.13, PAXBP1,
PDE4DIP, FSD1L, RP4-785G19.2, ODR4, SFT2D3, GVINP1, RSBN1L, RP11-432F4.2, BNIP3P28, RP11-383F6.1, FGFR1OP2, KIF27, STK4, TOR1AIP2, ZNG1E, ZGRF1, RP11-75L1.2, EGFL8, ZNF385C, MTND5P24, RP11-383G10.3, ZNG1B, PTS, RP11-461G12.2, CPAP
